Organism: Mus musculus
Source: Mouse Genome Informatics, Mammalian Phenotype annotations of single-gene genotypes

Genes whose perturbation gives this phenotype (2):
- Anks6 (ankyrin repeat and sterile alpha motif domain containing 6): Anks6<tm1d(KOMP)Wtsi>/Anks6<tm1d(KOMP)Wtsi> PMID:32886109
- Pkhd1 (polycystic kidney and hepatic disease 1): Pkhd1<cyli>/Pkhd1<cyli> PMID:37584738

Further genes annotated to more specific terms (1):
Cftr

Phenotype: abnormal bile duct epithelium morphology
any structural anomaly of the epithelium lining the intrahepatic and extrahepatic bile ducts
Identifier: MP:0013611
Synonyms: abnormal bile duct epithelial tissue morphology; abnormal biliary duct epithelial tissue morphology; abnormal biliary duct epithelium morphology; abnormal biliary epithelium morphology; abnormal epithelial tissue of bile duct morphology; abnormal epithelial tissue of biliary duct morphology
Parent terms: is a abnormal bile duct morphology
Child terms with annotated genes: bile duct epithelium hyperplasia (2)
